Organism: Homo sapiens
Source: ChEA3 tissue library, hematopoietic
Content: genes co-expressed with the factor in samples of this tissue

Co-expressed genes (300):
RP11-146F11.4, COX5BP7, UQCRFS1P3, RP11-814M22.2, AC151960.1, FCF1P8, RPL7L1P13, RP11-107C16.2, NIFKP9, TXNP1, SLC25A46, KRABD1, RAF1P1, NDUFS5P5, ANKRD34A, ALK, HSDL1, DOCK3, RP1-290I10.2, RP11-1212A22.7, RP11-708J19.3, BTF3P14, RP11-300D11.3, ZNF582, HMGB1,
MESTP1, RNF2, WDR82P1, RP5-837I24.5, SLC37A3, TMEM43, RP11-478B9.3, CTD-2593A12.4, UQCRBP1, INTS4P2, TIGD7, SPCS2P3, SLC24A5, CCNT2, RP11-101P17.15, AGO3, CAPSL, CYCSP20, BNIP3P9, DCAF1, DNAJB7, RP11-507K12.1, XXCOS-LUCA11.5, CCN3, ADAMTS7P4,
ASB7, C8A, ZNF691, IFT38, NENFP2, NUDCD3, RPSAP21, RP11-57C19.6, CTD-2192J16.17, RP11-44F14.4, AC018755.16, HSPE1P26, TMSB15B, RP11-252A24.8, CHRNB2, RP11-611O2.2, CLN8, RRN3P1, LRIG2, MRPL50, UOX, ETFDH, INCA1, HNRNPH3P1, WDR59,
RPL18AP2, TMOD2, ZNF90, NBEAP1, PARP4P3, RP11-680E19.1, RP13-130D24.1, FMO10P, BRWD3, ZNF557, ESRRAP2, CYCSP34, RP11-215G15.4, AC108479.2, OFD1P4Y, CASP6, ACP6, CTC-429C10.7, AC008132.13, ABC7-42418200C9.1, RP11-530A18.1, COX5BP8, SCN2B, RP11-10L12.2, RPL23AP86,
ZNF253, RPS3AP9, GGT6, RPL21P120, MYH7B, ANKRD36B, PRELID3A, ZC2HC1A, RP11-457D20.2, CTD-2027I19.2, C18orf54, CYP20A1, ZP3, ERAP2, ARHGEF26, MFAP4, TPTE2P4, OR2L6P, CTD-2161E19.1, CYCSP51, LRRC49, RPL13AP20, RP11-342F17.1, SIM2, RP11-58H15.3,
TIGAR, TTYH1, ZNF843, TCF23, TRIM7, SLC28A2, EBLN2, SAMD5, RP1-40G4P.1, MPHOSPH6, FBXO4, RP11-15B24.3, TMEM144, RPL21P7, SLC29A4, PLEKHG4B, RP11-401E9.3, ADAM29, SPDYE22P, TRMT10B, SULT2A1, RP11-529J17.5, RP11-17E15.1, FXYD6P3, RP11-627K11.5,
AC005042.1, AC006499.9, AC007322.5, AC008622.1, AC008641.1, AC011380.1, AC012363.1, AC016734.1, AC018902.1, AC022210.1, AC026449.1, AC055866.1, AC069499.1, AC073130.2, AC091304.1, AC098784.1, AC104581.1, AC105009.1, AC126407.1, AL049872.1, AL138751.1, AL158839.1, AL356135.1, AP001888.1, CR759815.1,
CR847794.1, CT476828.15, CT476828.7, CT476828.8, CTD-2031P19.4, GU182354.5, GU182358.3, HCG19P, IGHD1-1, IGHD1-14, IGHD1-20, IGHD1-26, IGHD1-7, IGHD1OR15-1A, IGHD1OR15-1B, IGHD2-21, IGHD4-11, IGHD4-17, IGHD4-23, IGHD4-4, IGHD4OR15-4A, IGHD4OR15-4B, IGHD5-12, IGHD5-18, IGHD5-24,
IGHD5-5, IGHD5OR15-5A, IGHD5OR15-5B, IGHD6-13, IGHD6-19, IGHD6-25, IGHD6-6, IGHD7-27, IGHV1OR16-2, IGHVIII-22-2, KRT18P53, NMTRS-TGA3-1, RP1-66C13.2, RP11-145M9.2, RP11-157B13.10, RP11-23E10.5, RP11-324E6.8, RP11-395E19.5, RP11-432M8.4, RP11-435I10.6, RP11-467N20.8, RP11-552E4.4, RP6-166C19.17, RP6-166C19.18, RP6-166C19.20,
RP6-166C19.23, RPL41P5, TRBD1, TRDD1, TRDD2, TRDD3, TSPY16P, USP9YP22, USP9YP24, WI2-1043J20.1, IGHVII-62-1, GS1-388B5.8, AC087651.1, TSPY21P, AC087499.8, RP1-37N7.7, AC063956.1, AC063956.2, RP11-483E23.12, RP11-536P16.11, RNF170, CH17-184J24.5, RP11-507A3.1, CTD-2057D4.2, RP13-177J6.1,
RP13-177J6.2, CH17-223I5.7, TRAPPC2P9, CTB-147N14.7, ELOCP13, CTD-2579N5.4, CT47A6, RP5-1193P9.2, CYP3A137P, KRTAP5-14P, RP11-105L10.1, TSPY18P, TSPY19P, RP11-42I10.3, KRTAP9-11P, RP11-485B17.12, AC006335.10, RP11-790L1.3, GU182354.3, AC010154.2, AL135842.1, DUX4L12, RP4-608O15.3, RP11-1236K1.11, RP11-492L8.1,
AP000351.4, RP1-202I21.3, RP11-564H18.1, RP11-568A7.1, RP6-166C19.12, RP6-166C19.13, RP6-166C19.15, RP6-166C19.16, RP6-166C19.19, RP6-166C19.21, PRAMEF28P, RP11-153F5.2, RP11-144A16.4, REXO1L4P, RPL34P27, SLC25A1P2, KSR1P1, AC009947.2, RPS27AP14, RP11-932O9.3, RP11-160K17.1, RP5-1014O16.9, ELOCP5, GU182353.5, AC004386.3

Transcription factor: ZNF660 (zinc finger protein 660)
